Organism: Xenopus tropicalis
Source: Alliance of Genome Resources disease annotations
Evidence codes: IEA electronic annotation

Associated genes (1):
- tnfrsf4 (TNF receptor superfamily member 4): implicated via orthology, IEA based on TNFRSF4 (Hsa)

Disease: immunodeficiency 16
A combined T cell and B cell immunodeficiency characterized by classic Kaposi sarcoma of childhood, poor T-cell recall immune responses, and decrease in the proportion of circulating memory B cells that has material basis in homozygous or compound heterozygous mutation in the TNFRSF4 gene on chromosome 1p36.33.
Identifier: DOID:0111935
Synonyms: combined immunodeficiency due to OX40 deficiency; combined immunodeficiency with childhood-onset Kaposi sarcoma; combined immunodeficiency with impaired immunity to HHV-8; combined immunodeficiency with impaired immunity to human herpes virus 8; IMD16; OX40 deficiency
Parent terms: is a autosomal recessive disease; is a combined T cell and B cell immunodeficiency
